# layer 3 of OCx

Organism: Mus musculus (genes given as human orthologs)
Source: Harmonizome dataset Allen Brain Atlas Adult Mouse Brain Tissue Gene Expression Profiles
Set type: tissue
Association: gene-tissue associations by differential expression of gene across tissues
Measurement: gene expression by in situ hybridization

High expression (550):
SYN1, FRMD6, IFITM5, EIF2AK2, DUSP6, EGR2, CAMK2A, ARHGAP32, DLG1, SUMO2, R3HDM2, PIM3, ARFGEF3, FGF5, SLC14A2, LTB, UBTD2, TET3, DMTN, NR4A1, ANG, BAZ1A, ADRB1, PACSIN1, ATG4C,
OVOS2P, SERINC1, IRS2, MAP9, UNC13A, HOXD12, MLIP, BHLHE40, MTPN, JSRP1, PSMB11, PDZRN3, FADD, HEATR3, MATR3, BORCS6, MERTK, KIFBP, CLEC4F, PTGS2, MED14, DEF6, PER1, NMD3, TBC1D30,
PLEKHA4, MAPK4, MYBL1, SERBP1, SH3BP2, OR1B1, PPIA, DNAJB5, INSM2, C2orf80, GDF6, DCTN6, FBXO41, GALNT7, GSC2, CCAR2, GPAM, CDH12, RGS4, SPRED1, LMTK2, EGR1, NRN1, DUSP14, PPP1R14D,
YBX3, FGA, ZC3H10, HMX2, NECTIN3, METTL25B, ARL4D, CD34, PKNOX2, RTF1, SLITRK1, NEIL3, ING2, KPNA6, RNF214, ZBTB45, OPA1, EGLN1, MYRIP, CAMP, HMGCR, KIAA1549L, FOS, COX20, ZNF334,
NUDT17, VGLL4, ABCB6, CD7, NOP2, WNT9A, PPP1R3B, ARNT, NPNT, SCHIP1, TRIM54, ANK3, RPTN, POLI, WNT10A, NHERF4, EXOC3L4, DENND5B, DCLK1, PPM1H, MCL1, SERTAD1, TMEM217, TG, ZDHHC8,
RP9, ZNF281, NOC4L, EGR3, DDX19A, GTF2H4, GLMN, MRPL55, HCFC2, FMR1, SMG7, DHH, KCNB1, HPCA, LAMC2, IGFN1, C3orf70, SSMEM1, RGMB, CELA2A, JPT2, EPOP, CSRNP3, PAK6, ACP3,
CUEDC1, PFKM, KCNH5, SUSD4, MAFF, NDUFAF3, DSN1, TRA2A, STEEP1, CUX2, GLCCI1, MIMS2, PTPN5, OR13A1, PIGH, ZDHHC16, EXD2, ST3GAL5, CCN1, DACT2, CCDC9, RAB11FIP4, TOE1, DNASE1L1, BRINP1,
KCNN4, SAFB, ASGR2, STARD8, HKDC1, SLC27A5, BTBD8, CLEC18B, IKZF2, CD200R1L, AKIRIN1, PITX3, DBN1, CMIP, ZFP37, ZNF428, RHPN2, TNRC18, BCOR, ABL1, CRYBB1, SLAMF6, HLA-A, WDR83, NFIX,
ATRIP, AGXT, TMEM45B, ZNF22, ARPP21, B9D2, OSBPL10, STARD3, CCNT1, PROCR, ASAP1, MPIG6B, CACNG3, ABHD14A, PDE8B, DCTPP1, GDF7, BOLL, MAT2B, SPAG5, LIPG, DTWD1, TRRAP, LDHA, FIBIN,
ACAP1, DHRS7B, SEMA3G, FOSB, ATOH8, CA5A, DIO2, FKBP1A, CDK9, TRIB1, YKT6, PPID, WDR62, ZNF175, BDNF, ZNF655, AGMAT, EIF4EBP1, STX1A, CRYZL1, KLHDC1, ANXA11, CALHM6, SATB2, TMEM86A,
PRAG1, VTI1A, JDP2, TTYH3, SOX18, GLT8D2, ZBED3, NPTX2, HOXC12, NMRK2, GCK, TAF5L, LSR, IFRD1, NEMP1, TVP23B, TMEM119, SMIM24, PRRG3, AMMECR1L, PHF1, RTBDN, ZC3HAV1, SLC12A5, BKGD,
SPATS2L, MAD2L2, LRRC4C, KIF2C, BANP, MLPH, PPP1R12A, XAB2, BET1L, EPHA4, MAGI2, TMEM132D, RANBP9, DUSP18, SFXN3, SLC39A8, LRRC56, R3HDM1, POU5F2, SESN2, KRT77, UPF3A, BLNK, DMRT2, CSTF1,
RNASEH1, CNPPD1, MRAS, CILK1, LINGO2, CASP8, CYB5D1, LCN12, ADPGK, CD40, USP44, LAMP5, NUDT5, MAPK10, ELOVL2, RAB4B, CLBA1, XRCC4, MEI4, SLC4A11, PRKACB, TOP2B, RFX2, BMERB1, WHR1,
CD47, KLHL41, FAM131A, PLA2G4B, SMTNL1, DCTN5, LARS1, PPP3R1, TAB3, FAM76A, ARL13B, TSGA10IP, IER5, CLP1, OBP2B, EVC2, TNFRSF11A, GGA1, TMEM167B, FBXW7, CLDN23, PPM1L, CDK10, EPB41L2, LYRM1,
FGF6, STRN4, STUB1, BRSK1, SCMH1, NR4A3, RORB, COCH, VPS13A, CAMK1G, SPATA2, MAST3, NLRP2, PRR3, KCNQ5, PCDHB4, TNFRSF13B, COQ10B, CYP39A1, LASP1, NAA20, S1PR4, HAUS7, ZNF282, SNAP47,
MADD, ELAPOR1, MAN1A2, EDC4, ICAM2, OLFM1, HUS1B, RALY, SACK1F, FGF9, HDDC3, MRPS17, POFUT3, PHYHIP, ZNF771, KLF15, OPTC, DEPDC1, LGALSL, ARFGAP3, STXBP5, ZBTB16, DNAJC28, COX18, RPP25,
RNASE1, SYP, NCKAP1L, TANC2, TNKS2, AP4S1, HSF1, PDP1, NAF1, RAB6A, OAF, PCK2, POLR3H, PAK5, WDR82, RFC5, SHISA5, RTL1, DUSP3, ARIH2, POLR3G, TTYH1, CYP46A1, MICAL1, SPTAN1,
SGSM1, USP43, HTRA2, SHANK2, SENP1, TGM4, RILPL2, AFAP1L1, PGBDF, DOHH, CNTN3, SNCB, UQCRQ, TRAPPC12, OLFM2, NQO1, CRACR2B, IL18, ISM1, ATAD1, ATP2B2, CAND2, TTLL11, SH3RF3, BRSK2,
ZNF426, GATD1, QRICH1, LRRC2, H2BC18, ANKRD12, PGBD5, DCLRE1A, ERF, RARS2, SGSM2, SLC39A10, CNTF, CKMT2, ABHD6, ADAP1, ARFIP2, CORO1A, SEMA6B, BLVRB, BBIP1, SNTG1, GATAD2B, CPS1, SKA1,
SLC9A9, IGSF9B, EIF3C, RASSF3, GPR87, CHCHD5, SORT1, HECW2, NME6, DYM, DECR2, CA5B, KDM7A, SLC27A3, GCA, PHF21B, PDK1, ZNF606, RAPH1, NUDT16L1, GPR34, PTRH1, SATB1, SDF2L1, ACVR1B,
SEC14L1, DHPS, CTDSPL2, DCBLD2, POLR2H, TNFRSF19, SKAP2, POP1, NMI, UPB1, HOXA3, CBX6, LDAF1, ESF1, NADK, TNNC1, CAMTA2, MPHOSPH6, DCAF12, GNL3, IL1R2, ACSM3, HPS6, CFAP90, CHRM4,
MFAP3, JCAD, RNF169, RAB17, PPAT, SNX15, SDR42E1, PSMB8, CHP2, STK25, CDH19, CYB5R2, ARC, PPFIBP2, KCTD16, ACAD10, CHRM1, CD40LG, UBE2I, ARNT2, SPAG6, RAB28, CA4, NSMCE2, RASL11B

Low expression (633):
CRABP1, SGPP1, TBXAS1, STK32A, POLR3E, KCNJ13, JMJD8, SEC31B, ATM, GLO1, MBD5, EXOC6, AIF1L, CLCA2, ZBTB20, COPB2, SLC2A9, SLC26A5, METTL21A, VPS50, MRPS5, ECH1, PARD6G, FOXF1, PIGV,
AKAP8, E4F1, MS4A13, RNF128, IFT52, UNC93A, PGM1, P4HA2, CATSPERB, FAH, DNAI7, ADAMTS5, MEPCE, FBXL21P, SLC33A1, ODAD2, SLC28A3, TSPAN4, TANC1, KIF12, SLC6A4, MRPS22, SNORC, ABCG2, HAUS4,
MIMS1, NAPEPLD, LRMDA, RASGRP3, TMPRSS6, SAR1B, RNF223, CLHC1, RFK, ERCC6L, EXO5, PLEKHG1, MSTO1, DCTD, ECSIT, LDHD, WDR55, ABRACL, SLC39A12, PDGFRL, TCTA, RPL18A, EHD4, PCMTD1, GTF2I,
MBOAT1, USP54, PCBP3, KCTD9, INIP, GJB1, CNKSR3, ESPL1, COL11A1, LRRC18, CDC25C, GLYAT, CISD2, IRF1, STEAP4, SLC6A13, TMEM186, NLRC5, SEMA3D, MZT2A, NLRP9, ZNF618, SEMA5B, NUP133, GMPS,
SLC5A11, RPP21, VPS13C, TFAP2E, OR10A2, BMP2K, ACADSB, S100B, DOCK5, PRR5L, NTF4, NDUFAF1, SERPINB1, NGDN, ITPK1, PUF60, DDC, CCR6, TUBB4A, LRSAM1, RFTN1, TMX1, TBC1D4, CMTM5, AVIL,
GNL3L, FFAR2, KIF26B, ETNK1, LRCH1, EFNA4, CLIC5, MYL6B, CFAP418, CR2, GJC3, NDUFS3, VCP, TNK1, SLC25A5, ACHE, GGN, ABCB10, INTS1, RLIG1, SLC5A3, PBX3, DKK4, CAPRIN1, TXNRD3,
LIMK2, EPGN, NCAPG2, PIK3R4, GTF3C1, EVI2A, DIS3L, ELMO3, HOOK3, ODAD4, IL13RA2, ARL2, ANO4, ABHD3, UTP6, AMPD3, AHCY, ATP2C2, APOOL, ADCY5, JUND, AURKAIP1, GPRC5A, RIT1, MYLK,
TOP1MT, LEFTY2, COMTD1, IZUMO1, LYPD3, SLC38A1, ADCY10, ALDH1L2, SMS, IL1B, TMEM63A, DLK1, SKAP1, PIK3R3, CDX2, DLL1, EMP1, GP1BA, DISP2, TRAPPC5, PCYT2, H1-8, MMACHC, CAB39L, NBAS,
TPPP3, SLC25A17, TFF3, ABCA9, HDGF, PDSS2, ABCC2, SNX22, CPA6, KDELR2, RBM4, EIF6, TKT, CNTN2, MED8, BIRC3, SARDH, GPR137, TMEM205, EXD1, SCAND1, NPR2, MOK, CDK18, GET1,
RAF1, MGAM, EMC9, HEATR5B, AQP7, ABCD3, FXYD3, ENKUR, THUMPD1, GPC4, GJB5, AIMP2, OR6K2, FBXL4, NPC1, TSLP, CIAO2A, CHST2, MTSS2, ANAPC2, EPS15L1, ATP2A2, CREB3L2, SLC16A4, KLHL24,
CDK1, CRAT, AGPAT3, IL6, ABCC6, ENO4, AANAT, TMEM35A, GPR139, MPND, MED28, STAB1, CHID1, C20orf96, GJB2, CLDN2, PNPLA6, MVK, AGPS, ZC2HC1C, SGCG, CLDN7, MYO1H, PDK4, PAK2,
LHFPL3, LAMTOR4, ME1, AQP5, TGFB2, BTNL9, GPRC5B, AXL, POLR2B, NEU4, CAST, SERTAD4, GBP2, TARS2, FDPS, IFT70A, FZD8, MEIG1, TP53BP2, NRF1, FA2H, IGFBP3, TRAF3IP2, BRMS1L, DGKA,
PANX3, BSG, ADCYAP1R1, SF3A1, TAS2R7, ERLIN2, FAM162A, HCN3, AMY2B, FASTK, ATOX1, MBTD1, METAP1D, SLC22A12, ITGB2, TNFRSF21, SPAG1, ZNF276, PBLD, PCOLCE2, CNIH1, DYRK1A, LRP5, SLC25A29, VMO1,
TGFBR2, DNAJC15, NACA, PLIN1, PRPS1L1, ACSL6, PKD2L2, SLC6A9, ENPP4, ELOF1, SLC8A3, LDLR, FABP5, GPR65, DENND5A, NFE2L2, IGF2, BPIFA2, TRADD, GTF2H2, HHAT, FAM227B, WSCD1, ALS2, ATP5PB,
FAM217A, ANLN, S100PBP, HDAC3, CAPZA1, TMPRSS11A, GPR101, TXNIP, BLTP2, ATP1A2, PEX14, ARMC7, PTDSS2, FLT1, ALG2, MTCL3, NRG4, GLS, GRAMD2B, GSDME, FAIM, MRPL41, NICN1, PIK3C2B, SEMA5A,
ABHD4, RHOBTB3, CYP26A1, SDHA, TTN, MYH7, FADS1, TAS2R42, ATP6V0E2, MDC1, IGDCC4, DAAM1, JKAMP, INPP4B, VAT1, IDNK, UPK1B, DENND1B, HOPX, EIF3A, ADH1C, DBI, ELL3, CORIN, MMUT,
MLF1, TNNI1, YTHDF2, PPP2R5B, SHROOM1, OSTC, ARID1A, MIP, CA14, RPL4, NCS1, SUV39H2, CDKAL1, DPYSL3, ZNF384, FGFR1, UMPS, PHACTR2, NTS, METTL26, TAS2R31, COL9A1, POFUT2, ARHGEF10, SMPDL3A,
PDE9A, TMEM94, DRAP1, DTD1, OMP, GGPS1, TGDS, TH, LSAMP, TBC1D9B, ZNG1A, YDJC, SMIM14, BLCAP, IFNGR2, ALDH16A1, NUP37, SBNO2, NGFR, TRPM2, LRRC8E, HAND1, ANGEL2, GPR82, BCL2L12,
RPL12, CMTM8, MYO15A, SLC10A4, ST7, AXIN1, SYPL1, ZNF518B, GSTO1, QKI, MRPL20, BET1, FKBP9, COL4A4, HSDL1, SNX20, LEF1, ST8SIA1, NFASC, CFAP298, MOGAT2, PLEKHN1, GABARAP, USO1, SEMA6A,
STKLD1, ABCA2, GFUS, CANX, JUN, SLC16A3, SOS2, GLP1R, IP6K2, TMEM207, ELP3, SLCO3A1, PHAX, CAPZA3, ARPC1B, CLDN1, ZNF219, PELI2, ANXA9, VPS35, CYP2E1, GSN, ETHE1, AHCYL2, LRBA,
NDUFB8, SEPTIN4, KCNK7, CHORDC1, REPS1, FAM174C, GLB1L3, SCARA5, BPIFA1, EPHB1, RPL23, DNAAF9, PPCDC, ISCU, ARMH4, SEMA6D, CCNH, ATP10B, LOC100507656, BCAT2, ANKRD1, GPR37, GP1BB, CCNA2, BNIPL,
PLD2, STX2, SRGAP2, FIS1, DPYSL4, FBXO44, RADIL, COPA, HSPB8, CRB1, PSAT1, EXOSC5, SARS1, NDUFA6, TIMP1, BCAS1, SOX11, CD302, NEK9, SEZ6L2, TMC4, KANK4, VDAC3, PPIE, TPMT,
LMO1, GNG11, ELF2, KATNBL1, WTIP, UGT2B17, ATRAID, CSF1, WT1, CARHSP1, NUDT21, BCAT1, SETD7, SHC1, ABCA12, OS9, ERBB3, RETREG1, KHK, CYP51A1, RPS13, OR2T6, FTCD, NIT2, SLC22A4,
DHFR, DDR1, RAB13, ATP1A4, NEDD1, SLC1A1, WDR46, ASCC2, SLC41A3, TMEM176A, CD74, NDE1, PLEKHH1, PNPLA2, HSPA4L, UBLCP1, BZW1, GHITM, HSD17B2, RPS6KA5, MITF, PRUNE2, ADRA2B, CDCA7, CD99L2,
C4orf51, SCPEP1, DNAH7, SLC23A3, ACOXL, RNF13, CHIC2, LYSMD3, ISLR2, PLAU, QDPR, GTF2IRD1, GLTP, PNPO, GFRA1, RGN, TSPYL4, SLC38A9, GPN3, DAAM2, SNAP91, DCTN2, SNAPC4, RNASEH2A, IRGM,
CDKN2A, ACSBG1, ESRRB, TCF15, PRC1, PACS2, DPP6, EMC6
